anterior orbital gyrus, right
Homo sapiens, Harmonizome dataset Allen Brain Atlas Adult Human Brain Tissue Gene Expression Profiles

Set type: tissue
Association: gene-tissue associations by differential expression of gene across tissues
Measurement: gene expression by microarray

High expression (1640):
CCDC62, IL37, DYRK1A, FBXO11, BCAP29, NAA50, LINC00923, SAP130, YTHDF3, GDAP1, MRPL44, CLASP2, HDGFL3, AVPR1A, PYDC2, E2F2, BTBD1, ZNF585B, MARCHF6, USP12, FEM1B, NUS1, CYTH3, GNB1, NNT,
ATRN, RCVRN, HMGA1, MCF2L2, AQP9, OR2A5, PCDHGA9, ATF2, AKAP10, C4orf36, GRHL1, DNAJC5, GRIK3, HDIP1, BMS1P12, SUPT3H, MED4, IP6K1, GABRB2, YY1P2, C12orf42, CCDC158, CNTN1, LOC401805, ZNF736,
WNT7A, CEP57L1, TMEM200C, SPRED1, RFPL3S, TNR, NRXN1, OVOL3, REXO4, METTL2A, SULT4A1, BRI3BP, SKIL, CANT1, FAM20B, POMK, CSNK2A1, DEPDC1B, DTX2P1-UPK3BP1-PMS2P11, TMOD2, TADA2A, SAPCD2, GNAQ, CSPG5, FAM27E5,
RLIG1, ZFR, RNF11, LOC100130811, ARRB1, TMX3, PANK3, IPO5, NR2C2, DUSP7, GOPC, PROKR2, ARHGAP28, YLPM1, ANKRD13C, MOCS2, ATP9A, CRYBG1, PCDHB11, UBP1, DNAJC28, GUF1, TOMM20, RPE, AKAP11,
FREM3, HAPSTR1, MMAA, GPR21, FERRY3, C1QTNF4, ZNF780B, ANKRD17, ANAPC1, TYW2, ERBB4, DNAJC11, WDR47, XPO7, ZFYVE9, SPTBN1, SEPTIN3, PAIP1, PIK3CA, OR2M5, TADA1, SERPINI1, FBXO45, RALBP1, ADNP2,
TAF13, PPP4R2, PABPC4, PPM1K, ACACA, AVL9, ZNF749, NAPB, DEMA1, TRNT1, CDK1, PPP1R2B, TAF4B, GPATCH2L, ZNF391, RC3H2, LRRK2, SLC2A3P1, GID4, MSL1, PIK3R1, LIN54, STX1B, NTRK2, DCHS2,
DPPA5, NEDD9, TNPO2, SLC25A30, ITSN1, GALNT4, OSTN, OTOGL, EDDM3A, NDUFA5, CYB5R5, SAFB, MAGEA2, NUP50, GSG1, LPO, ZNF639, ARTN, ZNF346, CHST10, TOM1L1, MOCS3, RPP30, BASP1, FAM151A,
FGFR1OP2, SYT7, ALG13, GMFB, RAPGEF4, ADTRP, GRIN3A, CCSAP, LOC100129321, GRM2, ZNF41, ZNF84, CRYGN, RPL38, H4C11, ILDR2, MYBPC1, PNPLA8, HAUS2, PP12613, PITPNM3, TAOK1, IL1RAPL2, COBL, VSTM5,
PINX1, TOP1P1, DKK2, OSTF1, MAPRE2, PRPF18, SLC25A52, RAB27B, MPZ, BRAP, PCDHB10, LMBRD2, SYT13, LINC02907, SNORD22, PLPBP, BIN2, TMEM68, LDB1, CCNT1, HNRNPH2, SNAP91, TMEFF1, CRPPA, N4BP2L1,
ZFAND5, IPO7, AKAP7, FAM185A, LOC441601, FAM168A, UPF2, ZFP69, API5, RABGAP1, MRPL3, H2BC4, PPM1L, MKI67, GCNT4, SYN2, STARD13, HCCAT5, RAB7A, TTL, AGK, SIRPB1, ZNF623, PRR14L, OTC,
ZBTB40, TCEAL4, LOC100128979, MTMR12, RBP2, KIAA0753, DUX4L15, PJA2, H4C6, SV2B, MED21, CD99P1, ZNF711, COPS2, METAP1, RUVBL1, TMEM170B, SDHAF4, PNMA8A, FGD6, RAP2A, LRP11, NUMB, TTLL11, MAPK8IP3,
NCAM1-AS1, LRFN5, ZNF808, RGPD4, PHLPP2, AP2B1, PRKACB, GATC, MANSC1, NDFIP1, ALOX15, IREB2, MAP2, ZNF542P, NLGN2, PPFIA2, WDFY1, LRRC8C, WNT16, RANBP9, P2RX5, FAM161B, COG6, KDM2A, SLC39A10,
GTF2IP1, RBM48, GGA3, OTUD6B, CDK5R1, MAN1A2, NEK2, HS6ST1, SERF1B, DENND1A, ZNF81, CBARP, RABIF, RHOT1, INPP4A, DDI2, FSD1L, XYLT1, ZNF221, DIRAS2, ZNF106, GFRA4, ZNF286A, SF3B4, RNA28S5,
ACER2, LOC389831, AFAP1, ASH1L, PFDN6, GLYR1, KCNH7, RPH3A, TCEAL5, OCA2, PEX5, PALS2, ARNT2, MAPK9, VPS37B, HMGB1P1, STXBP1, TXNDC16, LOC728637, VHL, TCP1, BZW1, HERC4, SSH2, C16orf46,
YY1AP1, OR2AK2, WDR26, FER, CCNB2, APP, ZNF7, PHF14, GRIN2B, ATXN1, RPS24, CDC27, THRB, ATE1, IGHG4, NF1, TRPV3, OSBPL7, CSNK1D, TCERG1L, GNPTAB, LRRC72, TACC2, YAF2, SPMAP2,
ZNF570, OR8B3, LOC494141, LINC00622, TRAPPC6B, LOC100131826, DCUN1D3, SEPTIN11, LRRC3, BMS1, SP8, NOL10, APC, RNF38, ADD1, EXOSC3, LOC100287497, YWHAE, PCDHB12, SNX13, ZNF284, CLPX, GDAP2, AKR1E2, LARS1,
PACRGL, UBE2J1, OXCT1, MIDN, MAPK8, TOP1, EVC, KYAT3, FNIP1, TRAF6, WBP11, TPPP, SLC30A5, HDAC9, STIMATE, EIF4G3, LINC00471, SUGT1P1, UBAP2L, SIK2, PPP2CA, RLIM, PHTF2, GRM8, MBNL1,
SLC15A2, SPINK2, FRMPD4, NADK2, WARS2, OR1N2, HNRNPUL2, PPP3CB, DMXL2, SLITRK2, MRPS30, ZBTB24, BRD3, OVOL2, RNF145, LOC100129492, ZDHHC5, CHMP4B, SPIN1, C6orf62, ZNF252P, HSFX1, MECP2, ACVR1B, IGFL4,
H2AC8, ZNF23, EXD2, MSANTD4, CDC42BPB, TBCK, USP46-DT, SYT1, LOC652276, STT3B, VSTM2A, EGR3, PCDH1, KIAA0513, GLT1D1, ZNF460, WDR5, SGPP1, HIVEP3, YWHAEP5, KCTD21, VCPIP1, ZNF717, H4C12, MIB1,
EFL1, RCOR2, VPS37C, SLC39A9, PBX2, BMAL2, CYRIA, CBL, ARHGAP11A, CTNND1, NOS1AP, LRRTM3, ABCC9, UBQLN1, TM9SF4, ZFP69B, LRRN2, TMC5, NKRF, PRR15, ARFGEF1, CTAGE15, FETUB, ITGA9, SKP2,
RIF1, PCDHB8, UBE2W, FNIP2, DDX18, LINC02870, ZC3H14, NPTN, SMIM1, LOC392264, STXBP5, ARL15, NCOA2, ATG16L1, SYT16, WDR4, AURKC, NFXL1, WASL, KCNH1, NAA30, LEKR1, INSIG2, MAPK1, UBE2B,
EIF2B3, TOGARAM1, GPRASP1, TGOLN2, ARSB, KCNB2, COA8, USP10, IRS2, FIP1L1, ATG14, RANBP2, DAXX, TMEM150C, C4orf50, SLC7A2, ZNF860, TCF20, LINC03124, ARMCX2, SGIP1, HECW2, AUNIP, LTN1, ZBTB21,
LOC730101, STYXL1, BRIX1, KIF4A, ACSS3, RAB11FIP1, YPEL2, ZNF697, BTBD8, CCDC73, PPP2R5C, ARPC5L, SLC6A1, FLJ22184, EGR1, ANPEP, SDK1, VPS36, CRIPT, CYB5B, MAN1A1, ANK2, IQCJ, DLEU7, CEPT1,
LINC00545, USP9Y, ANKRD30B, GSPT1, PRDM13, HOOK3, EEIG2, AREG, YDJC, ASTN1, GNA15, LRRTM2, ACVR2A, PPP1R9B, LOC284072, PHLDB2, WDR82, CYP2F1, OLFM3, FAS, HTR3B, PRUNE1, TIPRL, SLC30A4, VPS50,
PNRC2, SCO1, ZNF483, HNF4A, MRAS, NCOR1, P2RY6, CD47, C1D, MIR663AHG, MSANTD3, PTPRD, PLPPR5, THY1, MAL2, TENT2, ELOVL2, CTNND2, ERCC8, BMP8B, TPK1, TSPYL3, PCDHB6, PCDHB7, PRTN3,
PANX1, ACIN1, SDAD1, OBP2B, PDE4D, F3, KLHL11, FBXO38, CFAP418, PEX5L, ARID1B, TYRO3, SFTPB, ATP6V1C1, SUDS3, SLC9A6, CASKIN1, TPRXL, RBM33, ZNF202, CSRNP3, ZBTB11, ARL5B, TMEM65, RNF6,
ENPP5, SCN8A, RANBP3L, ST13P1, NSF, BRAF, PPP2R2C, CLIP3, GOSR1, ZNF239, MARK4, CEP83, PUS10, ZNF425, HAS3, LOC401127, CD276, TMEM8B, SYNGAP1, WDR17, AGPAT1, SMG1P5, FAM151B, AP3M2, KIAA1671,
YWHAH, CHPT1, RARB, CYP2C8, GASK1B, XIRP2, CDKN2A-AS1, ARHGAP44, AKTIP, PTPN9, BRINP3, MYRIP, ZFP3, RAB23, TLN2, C1orf52, GYPE, GRM5, CDK17, FILIP1L, EXOC5, ADGRF5P1, SLC8A3, CXCL11, CD177,
NSL1, PRCC, ARHGAP20, PTPN14, TNFRSF11A, LCOR, SPATC1L, NATD1, ST6GAL2, GATB, TLCD4, MAP3K13, SYNPO2, MESP2, ARMC1, LOC100131510, FLJ45079, TYW1B, CSTF2T, ADRA1A, ZNF382, CNST, NRBF2, UNC5D, LOC646719,
BAIAP2-DT, FZD3, GUCY1B1, JCAD, SHANK2, HBZ, BBS12, CMTM8, KLHL14, RYBP, VIRMA, PPP6C, HGF, SORCS2, GDPGP1, NPY1R, MYH10, YIPF4, ZNF277, RBBP5, CSAG3, FOXK2, RALB, WWC2-AS2, PCDHAC2,
ATP8A1, ZNF654, GLMN, PODN, OSBPL8, DNA2, HSF2BP, TM6SF1, TSLIG2, SAMD12, PEAK1, PDP2, IDS, HIGD2B, TNNT3, TNNI3K, KIF2A, RHOBTB1, CPSF6, HIPK3, NUDT3, TRIB2, RFX3, CDYL2, CXADRP3,
MEDAG, PRAP1, NLGN4X, LRRC4B, ZNF417, NDUFB5, AHR, PHAX, LOC732272, PRKN, SYN1, ATL1, RGS7, FBXL8, UBE2H, RASA2, FSTL4, IKZF4, PDZRN4, PAK1, UQCC6, DUSP6, CHRNA9, ZMYND11, VEZT,
ODAM, GRPR, PRPF40B, CYB5D1, CRIM1, FLOT2, MUC20, SAMHD1, GORAB, ARHGEF3, HRK, H4C9, NUP93, RMI2, ZNF731P, RIMS1, TMEM135, SUSD5, TCHP, ZNF71, LCE5A, VPS26C, RASA1, SLC39A14, CYP4Z2P,
RAI2, MED31, NOBOX, LRP1B, POFUT4, FPGT, CACNB1, C7orf57, RSPH10B, RPRD1A, TDRP, ASAP1, CNOT9, NOL7, PTCHD4, MAP4K3, CACNA2D1, FREM2, USP17L8, MORF4L2, BLTP3A, DMD, ARIH1, RGR, ZNF233,
PRKAR2A, RASGRF1, XRCC4, FBXL2, FBXL3, ZNF778, LASP1, SLC39A12, BNIP3, KIDINS220, PPP3R1, PF4, WNT8A, IFT80, WDR55, SIRPG, LSM11, MRPS17, RAP2C, AGMAT, ARPC5, SLITRK5, LOC100131360, ADD2, NOX5,
SLC44A5, IFNAR1, MAPRE3, EFNB2, FOCAD, PALM2AKAP2, TPH1, S100P, FBXL20, USP46, SNAP25, OR8U9, CRNKL1, ARHGAP25, DMAC1, CDH10, UBL4A, NLGN4Y, DLGAP1, SMURF2, VTI1A, AKIRIN2, ADGRL2, RAD18, LRRC9,
PCDH10, RAB2A, HEY1, NDUFS4, ITFG1, RPAP3, GTF2I, JAZF1, TFRC, AIRIM, ADAMTS19, ETNK1, GPD1L, MAST4, EFHB, ZC3H12B, LOC646903, LOC442113, ADRA1B, ZFP62, INTS12, EHBP1, IL1RAP, COL24A1, CDH20,
PAPLN, TIMM10B, MTARC1, SUMO1, EPN2, YWHAG, B3GALT1, HNMT, MXD1, TACSTD2, TAF11, CCDC85A, ZNF317, JPH1, EGLN1, MSGN1, HBQ1, ARFGEF2, DCAF12, AARD, TET3, CACNA1D, LINC00470, ZNF436, LOC100129361,
TRHDE, BTBD10, MFN1, PCNP, KHDRBS2, PCDHB9, MRPL1, PSPC1, ZNF740, NAA15, CBLN4, ARVP6125, MGC2889, ZNF511, BECN1, EVL, UBQLN2, B3GAT1, EAF2, GPRASP3, MEX3C, PDP1, GTPBP8, UBXN2B, H4C4,
LINC00261, ACOX1, ARL6, ZNF713, TMF1, SCAI, LYPD8, COMMD2, FAM110C, PAPSS1, TMEM184B, NRN1, PTGS2, CCDC85B, STX12, SMG8, FBXO3, DAPK1, PFN2, CEP295, FBXO36, NAV3, TTC14, ABR, SCAMP5,
MYLK3, OCLN, GALR1, HEATR1, DPY19L2P3, COPS7B, PPP1R13B, CDC42EP5, FRG1BP, PNMA2, ENPP7, AKT3, NAF1, COX15, SEPHS2, RPS6KA6, KCNA2, HINT3, RASGRF2, CDKL2, ORC5, VSTM2L, RNF19A, TMEM50A, KCNH5,
POU6F2, MTX3, NAP1L2, TMEM131, CHD3, KTN1-AS1, NKX2-8, ARMCX4, LOC100132062, SMG1P7, UVRAG, TMEM131L, LINC00663, MAPK8IP1, CNOT1, BEGAIN, PTCD2, KCNJ9, R3HDM4, CLCN3, ZNF37A, TWIST2, GGN, ZNF70, DENND10,
DYNLL2, MCHR2, RILPL2, OR4F21, PTPRS, H4C5, PRKD1, ELANE, PAPOLA, CARNMT1, UBALD2, ACTL9, KCNJ8, GUCY1A2, NIPA2, KRTAP4-8, SH3GLB1, KDM1A, RPEL1, RLBP1, LOC253842, BSN, APOC4, C1QL4, PCDH11X,
CHM, STAT6, MRS2, PCDHGB2, NPAS2, SPTLC1, BNIP1, ZNF445, TSPAN13, FCF1, MAP2K5, KRT222, B3GALT2, LRRN3, ACTR3BP2, SPCS3, GLIPR1L2, SIAH1, MTA3, NECTIN3, ACSS1, RASGRP1, LINC01347, C3orf52, MACIR,
OLFML2B, SLC25A51P1, GVINP1, ATXN7L1, NICN1, NCAPH, ZNF513, HECTD2, RNF138, RSRP1, DR1, MAD2L1, CDK7, IGSF10, NETO2, HES7, PMS2P4, ZNF37BP, EPCIP, CENPL, SAP30BP, RHOJ, TMOD4, LOC100294033, DHX33,
LOC199882, STK40, AGGF1, SMAD3, MACF1, CARM1, LOC100129034, TSLIG3A, PCDHGC5, PHF24, RASSF5, ARID1A, MDN1, NUAK1, L3MBTL4, SESN3, MARCHF1, PTPN1, ZNF527, RSL24D1, ZNF555, MTMR9, MMP16, DYRK2, PML,
LANCL2, SCN3B, LRRC42, BMPER, PDE7B, SCML2, SMCO2, NKAP, RGS9BP, SLED1, C8orf44, LOC644083, DES, ELAVL4, ST13P18, PCDHB14, PRDM16, BCL2L2, MYO10, PLPPR4, PES1, SLC1A2, KHSRP, ACP1, RAB6B,
ZMYM4, UBN2, TIGAR, C1orf21, EML6, ADSS2, LOC100190986, TAF5L, SPIB, NCEH1, TAMALIN, NIPAL2, LOC344593, OR3A2, GADD45GIP1, TBR1, RPS6KA3, TMOD3, ARK2C, SPIRE1, CHSY1, SGTB, PPP2R5E, DYNAP, PLXNA4,
ZNF101, TMEM132D, TRIM37, FAM149A, EXOC6, PDK3, CDH2, ATP5F1C, MGC45800, L3MBTL3, CREBBP, TMIE, INTS1, ADAM32, ACBD7, CYP2E1, WDSUB1, CSNK1G2, MFN2, TMPRSS11E, HACD2, KPNA4, TINAGL1, TNIP3, NYAP1,
ZRANB2, CAB39, GGCX, STAT5B, HS6ST3, GCGR, NRCAM, ANKRD20A5P, RND1, PRSS35, NPPA, PRKG2, PDZD4, ZNF573, EPB41L2, SDCCAG8, FBRSL1, SLC60A2, SOCS4, SLC6A17, ING2, KMT2A, KPNA3, EFHC2, ABI2,
FAM220A, FAM171B, SH3RF3, ZFAT, HRH1, FOXO3, YY1, TLK1, PRDM8, NOCT, SPMIP2, DCC, FRRS1L, AGAP2, GNB4, ARHGAP35, GLRB, SLC12A6, GABRG3, RAB39B, POLR3A, CEP41, CRHBP, SOCS2, RASA3,
CHEK2P2, LARP4B, ACRV1, LRRC30, MOB1A, ANKMY2, MAPK14, SLC41A2, SERPINE1, MAGEE1, CD244, PMS2P5, LINC01521, ZNF696, NWD1, ABCC12, RXFP1, NXPH2, PPP1R12B, LINC00689, EPB41L4B, GABRP, CPNE8, BIRC3, MGAT3,
AHDC1, TSBP1, CPEB4, PCDHGA3, KLHL25, CACNG8, ZNF883, RBBP8NL, CCDC30, GPR26, R3HDM2, EIF4E3, ALOX12P2, OPHN1, CROT, HSP90AB1, PCNX1, TBC1D32, PTPRK, TRIAP1, OR2M1P, SLC35E2B, MGC16025, CAMK1, PTGFRN,
NAP1L6P, ACSL5, PTPRG, TMEM160, NWD2, GNMT, EFR3B, OR51A7, CDC73, SEPTIN7, GABRB3, LONRF2, DNAL1, LOC283683, TRPC6, LPAL2, NR4A3, RNPC3, SARAF, AFG3L2, SFRP2, SUB1, IPO11, AP1AR, LOC401777,
SNX20, RAPGEFL1, N4BP2L2, SMARCE1, CNTN4, DNAJC2, ADNP, KIRREL3, SOX21, CNTN5, STARD4, DNAH6, STARD7-AS1, PCDHA11, BFSP1, VPS41, OR2L13, GPALPP1, OR2M2, LSP1, DIXDC1, TBX15, GTF2B, MINDY3, TRABD2A,
ZBTB4, STRN, LATS1, SLC35E1, LOC100132304, KIF3C, CELF2, CEP19, TCP11L1, ERLIN1, CNTNAP2, DNM1L, TRIM40, MEST, LY86-AS1, CAT, FAM120A, DCPH1, KDM4A, INKA2, RASSF3, SLMAP, GMCL1, STEEP1, EMX2,
TAFA2, ZC3HAV1L, ANP32D, VRK3, TIPE3, VAX1, VPS33A, USF3, ZNF69, HSDL2-AS1, NDUFAF4, SMCO3, ELOVL6, KCNB1, SGCD, SLK, FKBP11, GALNT17, COQ7, TBC1D7, NYAP2, TNKS2, ZER1, L1CAM, ALKBH8,
MPC2, ZNF574, LENG1, SAMD8, PIK3CB, GCC2, MIPOL1, ADORA2B, SCHIP1, PCDHB16, CCNC, ZXDB, CLDN20, PI4KAP2, CABLES1, NIPSNAP1, SLC25A23, RNF180, HOMER2, ZBTB44, CEP290, C6orf120, SLC3A1, SPAG6, RALYL,
GAN, METTL21A, ATP2B1, DUSP5P1, ELMOD3, FDXACB1, DNAJC3, KCTD16, VWC2L, KISS1R, PRDM15, CYP26A1, LETM1, ERCC6, AFAP1L2, PNMA1, CDH11, VPS13B, ZNF721, KLHL9, FLJ20712, RIOX1, CNTN3, UMODL1-AS1, GNAZ,
CTTNBP2NL, RTN3, GABRA3, YWHAB, SLC16A14, STPG2, TBC1D1, OLA1, VWDE, LMTK2, BCOR, SLC25A16, THAP1, MFHAS1, CHRNA1, TCEAL1, CEMIP, SLCO1C1, BATF, SMG1P2, E2F7, C1QL3, PPM1M, GABRA2, QNG1,
SATL1, ACAT1, LINC00320, LRCOL1, ZCCHC2, ASXL3, ZNF471, WNT6, FERMT2, NNMT, ZNF701, SLC2A12, SATB1, ZRANB3, GAR1, NRAS, ALPL, ACSM2A, SLC5A4, TMEM217, ATRX, ZNF841, DTWD1, METTL9, MTFMT,
BTAF1, CLMB, SSBP3, ZNF829, HSF2, COL4A1, SLC24A4, NCAM2, PAH, PARP8, QTMAN, TMEM43, WDR48, HECA, ATP2A2, RORB, SMN2, KRT39, SLC13A5, DNAJA1, PIP4K2B, FAT3, CYRIB, PRDM4, INSYN2B,
PIK3R2, ERICH3, LOC440792, GOLT1B, MMP14, MFAP3L, SAMD15, MYO1B, NAP1L3, DCUN1D1, DGKI, MGAT4C, EAF1, TNNT2, FAT4, DCAF4L2, VAPB, CRLS1, TFDP3, NKIRAS1, RIMBP2, MRO, GSTM1, FASTKD5, PPP1R14C,
ADAMTS10, IGSF3, VIP, PCDH7, PABIR2, GFOD1, NEURL1B, RIMS2, KCNG3, TYW3, ARMCX1, SLC19A4P, ZNF253, MTCL3, TSPAN16, GRIA1, SSX2B, MED13, CNR1, ZNRF1, VBP1, DNMT3A, SORBS1, RAP2B, FIGN,
ZNF549, SHISA9, RTL3, NLGN3, ZNF35, NKAIN2, KCNG2, SLC1A1, NDRG2, ARPC2, ABLIM2, GPR176, NAMPT, KIAA1549L, DNAAF11, PGM2L1, SPATA31E1, SPATS2L, NDUFB1, DPP4, OXR1, OPRD1, GRIPAP1, CCDC184, UBQLNL,
SNX3, PSMC1, NEK11, UPP2, PCDHB13, GRIN2A, FRS2, STUM, TLK2, NT5E, TMEM74, CD27-AS1, B3GALNT1, COIL, GOLGA3
